nonsyndromic congenital nail disorder 1
Xenopus laevis, Alliance of Genome Resources disease annotations

A nonsyndromic congenital nail disorder that is characterized by excessive longitudinal striations and numerous superficial pits on the nails, which have a distinctive rough, sand paper-like appearance.

Identifier: DOID:0080079
Synonyms: claw-shaped nails; ISOLATED NAIL ANOMALY; isolated onychodystrophy totalis; NDNC10; nonsyndromic congenital nail disorder 10; twenty-nail dystrophy
Parent terms: is a autosomal dominant disease; is a nonsyndromic congenital nail disorder
Evidence codes: IEA electronic annotation

Associated genes (2):
- fzd6.S (frizzled class receptor 6 S homeolog): implicated via orthology, IEA based on FZD6 (Hsa)
- fzd6.L (frizzled class receptor 6 L homeolog): implicated via orthology, IEA based on FZD6 (Hsa)
